Disease: congenital stationary night blindness 1E
Species: Homo sapiens
Database: Alliance of Genome Resources disease annotations
Description: A congenital stationary night blindness characterized by autosomal recessive inheritance that has material basis in homozygous or compound heterozygous mutation in the GPR179 gene on chromosome 17q12.
Identifier: DOID:0110869
Synonyms: congenital stationary night blindness 1E autosomal recessive; congenital stationary night blindness, type 1E; CSNB1E; CSNB, complete, autosomal recessive; GPR179-related condition; GPR179-RELATED DISORDERS
Parent terms: is a congenital stationary night blindness; is a autosomal recessive disease
Evidence codes: IAGP association of genotype and phenotype; IEA electronic annotation

Associated genes (1):
- GPR179 (G protein-coupled receptor 179): implicated, IAGP | implicated via orthology, IEA based on Gpr179 (Mmu), gpr179 (Dre)
